Organism: Danio rerio
Source: Alliance of Genome Resources curated wild-type expression
Aspect: zebrafish anatomy

Genes expressed here (13):
- adipoqb (adiponectin, C1Q and collagen domain containing, b): (Adult, RT-PCR) PMID:18489000
- adipor1a (adiponectin receptor 1a): (Adult, RT-PCR) PMID:18489000
- adipor1b (adiponectin receptor 1b): (Adult, RT-PCR) PMID:18489000
- adipor2 (adiponectin receptor 2): (Adult, RT-PCR) PMID:18489000
- asip1 (agouti signaling protein 1): (Adult, RT-PCR) PMID:25469713
- elovl2 (ELOVL fatty acid elongase 2): (Adult, RT-PCR) PMID:19615462
- elovl5 (ELOVL fatty acid elongase 5): (Adult, RT-PCR) PMID:19615462
- fads2 (fatty acid desaturase 2): (Adult, RT-PCR) PMID:19615462
- kiss1 (KiSS-1 metastasis suppressor): (Adult, RT-PCR) PMID:18045739; (Adult, RT-PCR) PMID:18509165
- kiss1ra (KISS1 receptor a): (Adult, RT-PCR) PMID:18509165
- kiss1rb (KISS1 receptor b): (Adult, RT-PCR) PMID:18509165
- spast (spastin): (Adult, RT-PCR) PMID:32315314
- vtg1 (vitellogenin 1): (Adult, RNA in situ) PMID:21998168

Structure: fat cell
A fat-storing cell found mostly in the abdominal cavity and subcutaneous tissue of mammals. Fat is usually stored in the form of triglycerides. Cell that stores fat in a unilocular lipid droplet, has a thin circular cytoplasm and pericentral nucleus. The average adult adipocyte diameter is between 30 and 40 micrometers.  No adipocytes were observed in larvae on 6 or 9 dpf.
Identifier: ZFA:0009082
Synonyms: adipocyte; lipocyte; lipocytes
Parent terms: is a anatomical entity; is a cell; part of adipose tissue
